Organism: Candida albicans SC5314
Source: Gene Ontology annotations
Aspect: molecular function
Evidence codes: IDA direct assay

Genes annotated directly (1):
- SLA1 (cytoskeletal protein-binding protein): enables, IDA PMID:39464835

GO term: transcription coregulator binding
Binding to a transcription coregulator, a protein involved in regulation of transcription via protein-protein interactions with transcription factors and other transcription regulatory proteins. Cofactors do not bind DNA directly, but rather mediate protein-protein interactions between regulatory transcription factors and the basal transcription machinery.
Identifier: GO:0001221
Parent terms: is a transcription factor binding
